# methylosome

Organism: Homo sapiens
Source: Harmonizome dataset COMPARTMENTS Text-mining Protein Localization Evidence Scores
Set type: cellular component
Association: protein-cellular component associations from automated text-mining of biomedical literature
Measurement: association by text-mining

A large (20 S) protein complex that possesses protein arginine methyltransferase activity and modifies specific arginines to dimethylarginines in the arginine- and glycine-rich domains of several spliceosomal Sm proteins, thereby targeting these proteins to the survival of motor neurons (SMN) complex for assembly into small nuclear ribonucleoprotein (snRNP) core particles. Proteins found in the methylosome include the methyltransferase JBP1 (PRMT5), pICln (CLNS1A), MEP50 (WDR77), and unmethylated forms of SM proteins that have RG domains. (Gene Ontology, GO_0034709)

Genes (32):
- WDR77 (WD repeat domain 77)
- PRMT5 (protein arginine methyltransferase 5)
- PRMT2 (protein arginine methyltransferase 2)
- GTF2F1 (general transcription factor IIF subunit 1)
- RBM8A (RNA binding motif protein 8A)
- CLNS1A (chloride nucleotide-sensitive channel 1A)
- TET1 (tet methylcytosine dioxygenase 1)
- MAGOHB (mago homolog B, exon junction complex subunit)
- AKT3 (AKT serine/threonine kinase 3)
- MAGOH (mago homolog, exon junction complex subunit)
- SNRPD1 (small nuclear ribonucleoprotein D1 polypeptide)
- BRWD1 (bromodomain and WD repeat domain containing 1)
- PRMT1 (protein arginine methyltransferase 1)
- CCND2 (cyclin D2)
- CDK6 (cyclin dependent kinase 6)
- SMN2 (survival of motor neuron 2, centromeric)
- AR (androgen receptor)
- NPM1 (nucleophosmin 1)
- H4C3 (H4 clustered histone 3)
- H4C15 (H4 clustered histone 15)
- H4C2 (H4 clustered histone 2)
- H4C1 (H4 clustered histone 1)
- H4C9 (H4 clustered histone 9)
- H4C8 (H4 clustered histone 8)
- H4C11 (H4 clustered histone 11)
- H4C12 (H4 clustered histone 12)
- H4C4 (H4 clustered histone 4)
- H4C5 (H4 clustered histone 5)
- H4C14 (H4 clustered histone 14)
- H4C13 (H4 clustered histone 13)
- H4C6 (H4 clustered histone 6)
- H4C16 (H4 histone 16)
